Organism: Gallus gallus
Source: miEAA, miRBase Chromosomes precursor

microRNAs (9):
- gga-mir-12251
- gga-mir-1629
- gga-mir-1752
- gga-mir-190b
- gga-mir-3536
- gga-mir-6620
- gga-mir-6646-1
- gga-mir-6662
- gga-mir-9-4

microRNA set: Chromosome 25
